# Mast cells, Esophagus

Organism: Homo sapiens
Source: singleCellBase
Tissue: Esophagus

Markers, PMID 31892341 (1):
TPSB2

Markers, PMID 33293583 (2):
- CPA3 (carboxypeptidase A3)
- TPSB2 (tryptase beta 2)

Papers: scRNA-seq assessment of the Human lung, spleen, and esophagus tissue stability after cold preservation | Immune suppressive landscape in the human esophageal squamous cell carcinoma microenvironment
